Organism: Homo sapiens
Source: Enrichr library Orphanet Augmented 2021
Set type: genes associated with a disease
Resource: http://www.orphadata.org/

Genes (100):
ANTXR1, COL3A1, CALD1, GLT8D2, COL6A2, FBN1, CCN4, CPZ, KIRREL1, CCN1, MXRA5, FNDC1, CDH11, TIMP3, COL1A1, LAMA2, GJA1, MEDAG, PCOLCE, MFAP4, ELN, ADAMTS12, PDZRN3, C1S, COL5A1,
IGFBP5, FAP, ADAMTS2, LOX, TAGLN, DDR2, PCDH18, SVEP1, LMOD1, PDGFRA, MMP2, FBLN2, CREB3L1, NFATC4, NID2, COL15A1, FBXL7, COL4A1, THBS2, COL4A2, PAMR1, COL5A2, SNAI2, ACTA2, COL14A1,
COL11A1, HAS2, TNC, SOD3, BGN, PDGFRB, COL6A3, CCDC80, COL6A1, FBLN1, SULF1, DCN, SSC5D, HMCN1, ADAMTSL1, PRRX1, FN1, COL1A2, TMEM47, COL16A1, EDNRA, ANGPTL2, BOC, MFAP2, COL12A1,
ADAM33, C1QTNF5, LRRC15, MXRA8, ADGRL4, CXCL12, DPT, THY1, LUM, FIBIN, CD248, EFEMP2, ISLR, FMOD, MRGPRF, POSTN, EFS, CCN2, LAMA4, PARVA, PXDN, OLFML3, FLNC, FSTL1, C1R

Gene list: Arthrochalasia Ehlers-Danlos syndrome ORPHA:1899
